ESS1 (Saccharomyces cerevisiae): relations recorded in curated interaction databases

ESS1 interacts with ALG3 (IntAct) [PMID 16554755]; AMD1 (IntAct/BioGRID) [PMID 16606443]; ARR2 (IntAct/BioGRID) [PMID 16606443]; BAT2 (IntAct/BioGRID) [PMID 16606443]; CCR4 (BioGRID) [PMID 29158339]; CMD1 (IntAct/BioGRID) [PMID 16606443]; ENO2 (IntAct/BioGRID) [PMID 16606443]; FPR3 (IntAct) [PMID 21179020]; GON7 (IntAct/BioGRID) [PMID 16606443]; IDI1 (IntAct/BioGRID) [PMID 16606443]; MDN1 (IntAct/BioGRID) [PMID 11805837]; NAB2 (BioGRID) [PMID 19840948]; NPT1 (IntAct/BioGRID) [PMID 16606443]; NUP133 (IntAct) [PMID 21179020]; NUP188 (IntAct) [PMID 21179020]; NUP85 (IntAct) [PMID 21179020]; RNR4 (IntAct/BioGRID) [PMID 16606443]; RPN1 (IntAct/BioGRID) [PMID 11805837]; RPN2 (IntAct) [PMID 11805837]; SAP30 (IntAct/BioGRID) [PMID 10899127]; SLF1 (BioGRID) [PMID 22271760]; SSA2 (IntAct/BioGRID) [PMID 16429126, 16606443, 19536198]; TAL1 (IntAct/BioGRID) [PMID 16606443]; TCP1 (IntAct/BioGRID) [PMID 16606443]; TOM1 (IntAct/BioGRID) [PMID 11805837].